# GOBP_SKIN_MORPHOGENESIS

Organism: Homo sapiens
Source: MSigDB 2026.2.Hs, GO biological process

skin morphogenesis

Members (10):
AHDC1, CDSN, COL1A1, COL1A2, ERRFI1, ITGA2, ITGA6, ITGB4, PSEN1, VPS33B

Exact source: GO:0043589
